Organism: Mus musculus
Source: singleCellBase
Tissue: Heart

Markers, PMID 29545365 (4):
- Adgre1 (adhesion G protein-coupled receptor E1)
- Cd14 (CD14 antigen)
- Csf1r (colony stimulating factor 1 receptor)
- Fcgr1 (Fc receptor, IgG, high affinity I)

Markers, PMID 29545365 (12):
Ccl3, Cebpb, Egr1, Ier3, Il1a, Il1b, Nfkbid, Nfkbiz, Nlrp3, Nr4a1, Phldal, Zpf36

Markers, PMID 29545365 (9):
- Cbr2 (carbonyl reductase 2)
- Ccl24 (C-C motif chemokine ligand 24)
- Ccl9 (C-C motif chemokine ligand 9)
- F13a1 (coagulation factor XIII, A1 subunit)
- Folr2 (folate receptor beta)
- Lyve1 (lymphatic vessel endothelial hyaluronan receptor 1)
- Mrc1 (mannose receptor, C type 1)
- Pf4 (platelet factor 4)
- Txnip (thioredoxin interacting protein)

Markers, PMID 29545365 (7):
- Ctsd (cathepsin D)
- Ctsz (cathepsin Z)
- Hvcn1 (hydrogen voltage-gated channel 1)
- Trem2 (triggering receptor expressed on myeloid cells 2)
- Spp1 (secreted phosphoprotein 1)
- Cd9 (CD9 antigen)
- Ctsb (cathepsin B)

Markers, PMID 30283141 (5):
Cd14, Cd86, H2-Eb1, Ptprc, Selplg

Markers, PMID 30538339 (3):
- Fcgr1 (Fc receptor, IgG, high affinity I)
- C1qa (complement component 1, q subcomponent, alpha polypeptide)
- Adgre1 (adhesion G protein-coupled receptor E1)

Markers, PMID 30912746 (4):
C1qa, C1qb, Ms4a7, C1qc

Markers, PMID 30912746 (3):
- Cd83 (CD83 antigen)
- Hpgds (hematopoietic prostaglandin D synthase)
- Olfml3 (olfactomedin-like 3)

Markers, PMID 30830865 (2):
CD301 Pdcd1lg2

Markers, PMID 29346760 (2):
Adgre1, Fcgr1

Markers, PMID 29545365 (7):
Lyve1 Adgre1 F13a1 Fcgr1 Cd68 Gas6 Csf1r

Markers, PMID 30143541 (1):
Mrc1

Markers, PMID 30830865 (3):
- Ccl3 (C-C motif chemokine ligand 3)
- Ccl4 (C-C motif chemokine ligand 4)
- Cxcl2 (C-X-C motif chemokine ligand 2)

Markers, PMID 30479344 (3):
- Adgre1 (adhesion G protein-coupled receptor E1)
- Cd68 (CD68 antigen)
- Itgam (integrin alpha M)

Markers, PMID 30538339 (1):
NA

Markers, PMID 30538339 (1):
NA

Markers, PMID 31146585 (5):
Rac2, Btg1, Coro1a, Ltb, Cd52

Markers, PMID 31201182 (1):
- Spi1 (Spi-1 proto-oncogene)

Markers, PMID 31216470 (1):
- Lys6C

Markers, PMID 31231540 (1):
Ptprc

Markers, PMID 31359001 (1):
Lgals3

Markers, PMID 31365875 (2):
- Adgre
- Fcgr1 (Fc receptor, IgG, high affinity I)

Markers, PMID 31572976 (1):
Lgals3

Markers, PMID 31594470 (2):
- Adgre
- Cd68 (CD68 antigen)

Markers, PMID 31988506 (3):
Adgre1, Cd68, Csf1r

Markers, PMID 31988506 (3):
Lgals3, Trem2, Cd68

Markers, PMID 32431172 (2):
- Ccl8 (C-C motif chemokine ligand 8)
- Fbxo32 (F-box protein 32)

Markers, PMID 32130914 (2):
- C1qa (complement component 1, q subcomponent, alpha polypeptide)
- Cd68 (CD68 antigen)

Markers, PMID 32431172 (1):
Gpr34

Markers, PMID 32431172 (1):
- Cd93 (CD93 antigen)

Markers, PMID 32431172 (3):
Ly6c2, Plac8, Vcan

Markers, PMID 32431172 (4):
- Tnip3 (TNFAIP3 interacting protein 3)
- Ccr7 (C-C motif chemokine receptor 7)
- Clec10a (C-type lectin domain family 10, member A)
- Wnt11 (WNT family member 11)

Markers, PMID 32431172 (4):
Cd207, Il10, Tnf, Vsig4

Markers, PMID 32431172 (2):
Adgre4, Treml4

Markers, PMID 32431172 (1):
Pmp22

Markers, PMID 32431172 (6):
Arg1, Ass1, Cxcl9, Ly6i, Milr1, Nos2

Markers, PMID 32431172 (1):
Adgre1

Markers, PMID 30538339 (6):
Lyve1, Folr2, Timd4, Retnla, Klf2, Cd163

Markers, PMID 32621799 (10):
Acp5, C1qa, C1qb, Ctsb, Ctsd, Ftl1, Hmox1, Lgals3, Pf4, Spp1

Markers, PMID 32674599 (5):
Mrc1, Cd68, Adgre1, Itgam, Ptprc

Markers, PMID 32689904 (4):
- Adgre1 (adhesion G protein-coupled receptor E1)
- Csf1r (colony stimulating factor 1 receptor)
- Fcgr1 (Fc receptor, IgG, high affinity I)
- Mafb (MAF bZIP transcription factor B)

Markers, PMID 32689904 (4):
- Mafb (MAF bZIP transcription factor B)
- Csf1r (colony stimulating factor 1 receptor)
- Fcgr1 (Fc receptor, IgG, high affinity I)
- Adgre1 (adhesion G protein-coupled receptor E1)

Markers, PMID 32698686 (5):
Cxcl2, Cd74, Ccl4, Lyz2, C1qb

Markers, PMID 32917889 (2):
Adgre1, Itgam

Markers, PMID 32917889 (2):
Adgre1, Itgam

Markers, PMID 32917889 (2):
Adgre1 Itgam

Markers, PMID 32962412 (2):
Lgals3, Ly6c1

Markers, PMID 30830865 (1):
- Cx3cr1 (C-X3-C motif chemokine receptor 1)

Cell type: Macrophages, Heart
Subtypes: Atherosclerosis-associated macrophages; Inflammatory macrophages; Res-like macrophages; TREM2hi macrophages; M1 macrophage; M2 macrophage; Alternatively activated M2 macrophages; Macrophage cluster 3; Macrophage cluster 4; Macrophage cluster 5; Macrophage cluster 6; Macrophage cluster 7; Macrophage 
Papers: Single-Cell RNA-Seq Reveals the Transcriptional Landscape and Heterogeneity of Aortic Macrophages in Murine Atherosclerosis | Single-cell transcriptomics of 20 Mouse organs creates a Tabula Muris | Self-renewing resident cardiac macrophages limit adverse remodeling following myocardial infarction | Single-cell expression profiling reveals dynamic flux of cardiac stromal, vascular and immune cells in health and injury | Single-cell analysis of fate-mapped macrophages reveals heterogeneity, including stem-like properties, during atherosclerosis progression and regression
